Organism: Arabidopsis thaliana
Source: Gene Ontology annotations
Aspect: cellular component
Evidence codes: IBA biological aspect of ancestor

Genes annotated directly: part of, IBA (6):
- AT2G47970 (Nuclear pore localization protein NPL4)
- AT4G15420 (Ubiquitin fusion degradation UFD1 family protein)
- AtCDC48B
- AtCDC48C
- CDC48 (cell division cycle 48)
- NPL41 (NPL4-like protein 1)

GO term: VCP-NPL4-UFD1 AAA ATPase complex
A multiprotein ATPase complex required for the efficient dislocation of ER-lumenal degradation substrates, and their subsequent proteolysis by the proteasome. In budding yeast, this complex includes Cdc48p, Npl4p and Ufd1p proteins. In mammals, this complex includes a hexamer of VCP/p97 (a cytosolic ATPase) and trimers of each of its cofactors UFD1L and NPL4 (NPLOC4) (e.g. a 6:3:3 stoichiometry).
Identifier: GO:0034098
Synonyms: p97-Ufd1-Npl4 complex
Parent terms: is a membrane protein complex; is a endoplasmic reticulum protein-containing complex; part of endoplasmic reticulum membrane
